Relations of Homo sapiens DHX58 in curated interaction databases, through Pathway Commons

DHX58 interacts with AGO2 (IntAct/BioGRID) [PMID 21903422]; AP2B1 (IntAct/BioGRID/HPRD) [PMID 16189514]; APP (BioGRID) [PMID 21244100, 21832049]; CDKN2AIP (IntAct/BioGRID) [PMID 21903422]; DHX30 (IntAct/BioGRID) [PMID 21903422]; DICER1 (IntAct/BioGRID) [PMID 21903422]; EIF2AK2 (IntAct/BioGRID) [PMID 21903422]; EIF6 (IntAct/BioGRID) [PMID 21903422]; IFI16 (IntAct/BioGRID) [PMID 30833792]; IFIH1 (IntAct/DIP/BioGRID) [PMID 17190814, 33727702]; MYC (IntAct) [PMID 21150319]; NKRF (IntAct/BioGRID) [PMID 21903422]; RIGI (IntAct/DIP/BioGRID) [PMID 17190814, 31237466]; RNF135 (BioGRID) [PMID 33373584]; SLFN11 (BioGRID) [PMID 33536335]; STAU1 (IntAct/BioGRID) [PMID 21903422]; STAU2 (IntAct/BioGRID) [PMID 21903422]; TRAF2 (BioGRID) [PMID 29661858]; TRAF3 (BioGRID) [PMID 29661858]; TRAF5 (BioGRID) [PMID 29661858]; TRAF6 (BioGRID) [PMID 29661858]; TRIM14 (BioGRID) [PMID 33373584]; TRIM25 (BioGRID) [PMID 31237466]; USP21 (BioGRID) [PMID 24493797]; XRN2 (IntAct/BioGRID) [PMID 21903422].